neuromuscular junction
Homo sapiens, Harmonizome dataset COMPARTMENTS Text-mining Protein Localization Evidence Scores

The junction between the axon of a motor neuron and a muscle fiber. In response to the arrival of action potentials, the presynaptic button releases molecules of neurotransmitters into the synaptic cleft. These diffuse across the cleft and transmit the signal to the postsynaptic membrane of the muscle fiber, leading to a change in post-synaptic potential. (Gene Ontology, GO_0031594)

Set type: cellular component
Association: protein-cellular component associations from automated text-mining of biomedical literature
Measurement: association by text-mining

Genes (296):
MUSK, ACHE, RAPSN, BCHE, DOK7, CHRNA4, UTRN, CHRNA1, DMD, CHRNE, COLQ, DAG1, CALCA, LRP4, CHRND, CHAT, GFPT1, SMN2, AGRN, CACNA1A, SMN1, SLC18A3, LAMB2, CHRNG, PRIMA1,
PRSS12, NRG1, MGAM, NTF4, SNTB1, CHRNB1, SYP, SNTB2, GDNF, CD44, BDNF, SCN4A, SCN8A, DNAJC5, SYT1, CZIB, CNTF, NMT1, CST7, MYOG, DMPK, TAC1, RAB3A, NRG2, ERBB3,
SNTA1, PPFIA1, NTF3, MYF6, ERC1, NCAM1, PPFIA3, MYOD1, KLHL8, NALCN, SYT2, IGHMBP2, TNC, P2RY1, UBE4B, MYBPC1, BSN, NPS, TMPO, SCN3A, SDC2, NGF, NGFR, PTN, PLA2G1B,
SH3GL2, CAV3, ECEL1, CDK5, OARD1, DNM2, IGF1, NSF, CAMK2G, SYN1, SLITRK1, PLEC, APP, DACH2, NBEA, VAPA, MYNN, NGEF, ERBB4, GAP43, CORO6, SERPINE2, ZBTB42, ERBB2, CACNB2,
PLS3, SLC17A6, POMT1, VIP, MAP1B, AMPH, LGALS4, MNX1, LAMA2, SLC5A7, ANK2, GAL, ANK3, PRKN, FUS, ANK1, NFASC, DNAJB2, TYRO3, SERPINB1, SHPK, DLG1, CACNB1, USP14, SOD2,
SSPN, CACNA1B, EPHB3, WNT9A, ADCY2, CNTN1, DPAGT1, SPTB, SRC, DNAH8, FKTN, MYF5, GPHN, PDZRN3, UNC13B, EPHA4, DLG3, FGF2, SPAST, SLC17A7, SYNE1, DLG2, PTPRB, NPY, DPYSL5,
EMC7, ADAMTSL3, PKD1L2, ERC2, NLGN2, RBPJ, VAPB, BMPR2, ADAM19, ADA, CAMP, TARDBP, GARS1, CALM3, CALM2, CALM1, GLB1, NAV1, GFAP, ITGA7, RAP2B, EMX1, MARCHF7, KCNA1, PTPRZ1,
POMC, SAR1A, ARF3, RAB1B, HDAC4, SNTG2, KCNA4, TSN, P2RX1, HMOX2, FBXO45, CASK, ORC3, EEF1A2, INS, ENO3, PNPLA6, UTS2B, MEOX1, SLC1A7, MTM1, RET, FMR1, SNAP23, EGFLAM,
FOXP3, MMP3, AKT1, CELSR3, VCL, ADAMTSL1, NLGN1, MED18, POMGNT1, CSAD, COL19A1, NES, GLRB, NKX6-2, KCNA2, DES, NRG4, FOS, ALG13, NTS, GUCY2C, YWHAG, PRNP, CHRNA7, NPR1,
ALG14, WNT3A, SGCA, CADM2, ALG10, FST, CD55, CDC42, RTN4, GPR162, TBC1D15, AQP4, UNC13A, SLC10A4, SOD1, AR, TTN, SPG11, COL13A1, GMFG, PLA2G2D, TNIP1, FGF22, IGHV3-30, PTPN22,
FGF5, CD59, RAB3C, CHRNA5, AKAP1, TNFRSF21, TRIM63, VAMP1, JUN, MIR133B, STX1B, SPAG9, LAMA5, F2R, NLGN4X, GRIN2A, CRCP, ONECUT3, NOS1, DRP2, FYN, NRXN1, STAU1, MYO5A, SLC18A2,
CLASP2, CADM1, COL25A1, TRPV1, PYGB, PYGL, TH, PYGM, BACE1, GAS7, CLIP3, GRIA1, CR1, LMNB1, FN1, HSPA4, EMB, SPATA13, CADM4, EGR3, EIF4E
